translation variant WBPhenotype:0000121
Caenorhabditis elegans, WormEnrichr library Phenotypes WormBase 2018

Set type: genes associated with a phenotype

Genes (19):
rpl-19 ifg-1 drr-2 ife-2 pars-2 prdh-1 eat-2 rab-10 B0261.6 mars-1 B0261.5 rars-1 eif-1 eif-2beta ced-9 let-363 sams-1 rsks-1 rps-15
